congenital myopathy 4A
Saccharomyces cerevisiae S288C, Alliance of Genome Resources disease annotations

A congenital myopathy that is characterized by skeletal muscle weakness, particularly in the muscles of the shoulders, upper arms, hips, and thighs.

Identifier: DOID:0080102
Synonyms: CFTD; CMYO4A; congenital fiber-type disproportion; congenital myopathy 4A, autosomal dominant; congenital myopathy with fiber-type disproportion; SEPN1-related disorders
Parent terms: is a autosomal dominant disease; is a physical disorder; is a congenital myopathy
Evidence codes: IEA electronic annotation

Associated genes (1):
- TPM1 (tropomyosin TPM1): implicated via orthology, IEA based on TPM2 (Hsa), TPM3 (Hsa)
